Organism: Homo sapiens
Source: Harmonizome dataset GeneRIF Biological Term Annotations
Set type: biological term
Association: gene-biological term associations from literature-supported statements describing functions of genes
Measurement: association by literature curation

Genes (9):
TNF, CCN2, PIK3CB, HSPB6, PIK3R1, AKAP13, TGFB1, YWHAG, IL6

Gene set: hsp20
